Organism: Mus musculus
Source: miEAA, miRWalk Pathways mature

microRNAs (69):
mmu-miR-22-3p mmu-miR-301b-3p mmu-mir-137 mmu-miR-425-5p mmu-miR-29a-3p mmu-miR-146a-5p mmu-miR-103-3p mmu-miR-7b-5p mmu-miR-136-5p mmu-miR-145a-5p mmu-miR-497a-5p mmu-miR-362-5p mmu-miR-34c-5p mmu-miR-34a-5p mmu-miR-134-5p mmu-miR-2861 mmu-miR-19b-3p mmu-miR-451a mmu-miR-709 mmu-miR-143-3p mmu-miR-126a-3p mmu-miR-449a-5p mmu-miR-758-3p mmu-miR-149-5p mmu-mir-29a
mmu-miR-210-3p mmu-miR-195a-5p mmu-miR-297a-5p mmu-let-7b-5p mmu-miR-340-5p mmu-miR-26a-5p mmu-miR-106a-5p mmu-miR-1a-3p mmu-miR-17-5p mmu-miR-34b-5p mmu-miR-133a-3p mmu-miR-200a-3p mmu-miR-503-5p mmu-miR-9-5p mmu-miR-181a-1-3p mmu-miR-133a-5p mmu-miR-200b-3p mmu-miR-10a-5p mmu-mir-98 mmu-miR-140-5p mmu-miR-20a-5p mmu-miR-221-3p mmu-miR-101a-3p mmu-miR-541-5p mmu-miR-30e-5p
mmu-miR-155-5p mmu-miR-223-3p mmu-miR-29b-3p mmu-miR-139-5p mmu-miR-122-5p mmu-miR-883a-5p mmu-miR-16-5p mmu-miR-24-3p mmu-miR-93-5p mmu-miR-324-3p mmu-miR-15a-5p mmu-miR-106b-5p mmu-miR-124-3p mmu-miR-486a-5p mmu-miR-141-3p mmu-miR-335-5p mmu-miR-200c-3p mmu-miR-21a-5p mmu-miR-181a-5p

microRNA set: WP274 B Cell Receptor Signaling Pathway
